# immunodeficiency 85

Organism: Drosophila melanogaster
Source: Alliance of Genome Resources disease annotations
Evidence codes: IEA electronic annotation

A primary immunodeficiency disease characterized by onset of atopic eczema and recurrent respiratory infections in the first decade of life that has material basis in heterozygous mutation in the TOM1 gene on chromosome 22q12.

Associated genes (1):
- CG3529 (uncharacterized protein): implicated via orthology, IEA based on TOM1 (Hsa)

Identifier: DOID:0061055
Synonyms: IMD85; immunodeficiency 85 and autoimmunity
Parent terms: is a autosomal dominant disease; is a autoimmune disease; is a primary immunodeficiency disease
